Gene set: PMC7426400-Data Sheet 1.docx-13-BACH1 BACH1
Species: Homo sapiens
Database: Enrichr library Rummagene transcription factors
Study: PMC7426400
Set type: gene sets mined from supplementary tables of open-access papers
Resource: https://rummagene.com/

Genes (11):
- TCF7L2 (transcription factor 7 like 2)
- HDAC1 (histone deacetylase 1)
- SP1 (Sp1 transcription factor)
- STAT2 (signal transducer and activator of transcription 2)
- RELA (RELA proto-oncogene, NF-kB subunit)
- FOSL2 (FOS like 2, AP-1 transcription factor subunit)
- CREBBP (CREB binding lysine acetyltransferase)
- ELK1 (ETS transcription factor ELK1)
- ZNF143 (zinc finger protein 143)
- NFIC (nuclear factor I C)
- MAX (MYC associated transcriptional regulator X)
